# PD228582

Organism: Homo sapiens
Source: Probes & Drugs

Targets (10):
- ALDH1A1 (aldehyde dehydrogenase 1 family member A1): biochemical pActivity 4.4
- KMT2A (lysine methyltransferase 2A): biochemical pActivity 4.55
- FTL (ferritin light chain): biochemical pActivity 4.85
- MITF (melanocyte inducing transcription factor): cellular pActivity 5.96
- MAPT (microtubule associated protein tau): biochemical pActivity 4.65
- GFER (growth factor, augmenter of liver regeneration): biochemical pActivity 6.17
- NLRP1 (NLR family pyrin domain containing 1): biochemical pActivity 4.82
- MEN1 (menin 1): biochemical pActivity 4.55
- GAA (alpha glucosidase): biochemical pActivity 4.85
- NOD2 (nucleotide binding oligomerization domain containing 2): biochemical pActivity 5.73
